# Breast_Burga09_25genes

Organism: Homo sapiens
Source: GeneSigDB
Tissue: Breast
Study organism: Human
Platform: affy_U133Plus2
Source paper: PMID 19190334, Table21

Table 2. Selected genes and pathways that are differentially expressed between BRCA1-mutated and normal PMECs

Genes (25):
CRYM, GPC1, BRCA1, MRE11, PRKCA, CDKN2D, CHEK1, GADD45A, CCNE2, AXL, JAK1, RAD51, MDM2, PCNA, SMAD2, SHC1, EGFR, DUSP13B, RB1, IGFBP2, PARVA, JUN, TGFB3, DDIT3, CDKN1A
